Organism: Homo sapiens
Source: Enrichr library Orphanet Augmented 2021
Set type: genes associated with a disease
Resource: http://www.orphadata.org/

Genes (101):
- NCAN (neurocan)
- ST8SIA3 (ST8 alpha-N-acetyl-neuraminide alpha-2,8-sialyltransferase 3)
- CELF3 (CUGBP Elav-like family member 3)
- CLVS2 (clavesin 2)
- SNCB (synuclein beta)
- CASKIN1 (CASK interacting protein 1)
- EPHA8 (EPH receptor A8)
- UNC13A (unc-13 homolog A)
- SULT4A1 (sulfotransferase family 4A member 1)
- TMEM151B (transmembrane protein 151B)
- NXPH1 (neurexophilin 1)
- CCDC92B (coiled-coil domain containing 92B)
- ATP1A3 (ATPase Na+/K+ transporting subunit alpha 3)
- KIF5C (kinesin family member 5C)
- CCDC177 (coiled-coil domain containing 177)
- NKAIN1 (sodium/potassium transporting ATPase interacting 1)
- PAK5 (p21 (RAC1) activated kinase 5)
- ASTN1 (astrotactin 1)
- GDAP1L1 (ganglioside induced differentiation associated protein 1 like 1)
- KCNQ2 (potassium voltage-gated channel subfamily Q member 2)
- LRRC4B (leucine rich repeat containing 4B)
- DPYSL5 (dihydropyrimidinase like 5)
- CRHR1 (corticotropin releasing hormone receptor 1)
- NOL4 (nucleolar protein 4)
- NSG2 (neuronal vesicle trafficking associated 2)
- ADAM11 (ADAM metallopeptidase domain 11)
- HRH3 (histamine receptor H3)
- MMD2 (monocyte to macrophage differentiation associated 2)
- SALL3 (spalt like transcription factor 3)
- ADGRA1 (adhesion G protein-coupled receptor A1)
- TMEM151A (transmembrane protein 151A)
- CSPG5 (chondroitin sulfate proteoglycan 5)
- ZDHHC22 (zDHHC palmitoyltransferase 22)
- CERS1 (ceramide synthase 1)
- TUBB4A (tubulin beta 4A class IVa)
- APLP1 (amyloid beta precursor like protein 1)
- STMN4 (stathmin 4)
- RHBDL3 (rhomboid like 3)
- GAP43 (growth associated protein 43)
- CDK5R2 (cyclin dependent kinase 5 regulatory subunit 2)
- ABCC8 (ATP binding cassette subfamily C member 8)
- VSTM2B (V-set and transmembrane domain containing 2B)
- CNTFR (ciliary neurotrophic factor receptor)
- SCRT1 (scratch family transcriptional repressor 1)
- ATP2B3 (ATPase plasma membrane Ca2+ transporting 3)
- HPCA (hippocalcin)
- CHRNA4 (cholinergic receptor nicotinic alpha 4 subunit)
- ZCCHC12 (zinc finger CCHC-type containing 12)
- SLC8A2 (solute carrier family 8 member A2)
- DISP3 (dispatched RND transporter family member 3)
- GRIK5 (glutamate ionotropic receptor kainate type subunit 5)
- MSI1 (musashi RNA binding protein 1)
- COL26A1 (collagen type XXVI alpha 1 chain)
- SLC35F1 (solute carrier family 35 member F1)
- MYT1 (myelin transcription factor 1)
- ELAVL3 (ELAV like RNA binding protein 3)
- SHISA7 (shisa family member 7)
- KCNC1 (potassium voltage-gated channel subfamily C member 1)
- SYP (synaptophysin)
- SNAP91 (synaptosome associated protein 91)
- TMEM59L (transmembrane protein 59 like)
- CPLX2 (complexin 2)
- KIF1A (kinesin family member 1A)
- ATCAY (ATCAY kinesin light chain interacting caytaxin)
- CACNA1B (calcium voltage-gated channel subunit alpha1 B)
- MAPK4 (mitogen-activated protein kinase 4)
- LINGO1 (leucine rich repeat and Ig domain containing 1)
- KIF5A (kinesin family member 5A)
- PTPN5 (protein tyrosine phosphatase non-receptor type 5)
- MAPK8IP2 (mitogen-activated protein kinase 8 interacting protein 2)
- SYT4 (synaptotagmin 4)
- NEFM (neurofilament medium chain)
- SMIM45 (small integral membrane protein 45)
- CELF5 (CUGBP Elav-like family member 5)
- PCDH8 (protocadherin 8)
- PSD2 (pleckstrin and Sec7 domain containing 2)
- SYT3 (synaptotagmin 3)
- PLPPR5 (phospholipid phosphatase related 5)
- GRIA2 (glutamate ionotropic receptor AMPA type subunit 2)
- PHF21B (PHD finger protein 21B)
- CNTN2 (contactin 2)
- PRR36 (proline rich 36)
- CAMKV (CaM kinase like vesicle associated)
- CHD5 (chromodomain helicase DNA binding protein 5)
- LHFPL4 (LHFPL tetraspan subfamily member 4)
- RIMS4 (regulating synaptic membrane exocytosis 4)
- SEPTIN3 (septin 3)
- CDH22 (cadherin 22)
- BSN (bassoon presynaptic cytomatrix protein)
- CACNG7 (calcium voltage-gated channel auxiliary subunit gamma 7)
- C2CD4C (C2 calcium dependent domain containing 4C)
- BRSK2 (BR serine/threonine kinase 2)
- GRID2 (glutamate ionotropic receptor delta type subunit 2)
- JPH3 (junctophilin 3)
- TTBK1 (tau tubulin kinase 1)
- PRKCG (protein kinase C gamma)
- KCNN1 (potassium calcium-activated channel subfamily N member 1)
- TMEM179 (transmembrane protein 179)
- ADCYAP1R1 (ADCYAP receptor type I)
- MAST1 (microtubule associated serine/threonine kinase 1)
- ACTL6B (actin like 6B)

Gene list: KCNQ2-related epileptic encephalopathy ORPHA:439218
